UCHL5
Homo sapiens, Enrichr library BioPlex 2017

Set type: proteins that physically interact with the named protein or belong to its complex
Resource: http://bioplex.hms.harvard.edu/

Genes (41):
- ACTR5 (actin related protein 5)
- ACTR8 (actin related protein 8)
- ADRM1 (ADRM1 26S proteasome ubiquitin receptor)
- CCDC74B (coiled-coil domain containing 74B)
- CCDC92 (coiled-coil domain containing 92)
- FHOD1 (formin homology 2 domain containing 1)
- INO80 (INO80 complex ATPase subunit)
- INO80B (INO80 complex subunit B)
- INO80C (INO80 complex subunit C)
- INO80D (INO80 complex subunit D)
- INO80E (INO80 complex subunit E)
- KDELR1 (KDEL endoplasmic reticulum protein retention receptor 1)
- MCRS1 (microspherule protein 1)
- NFRKB (nuclear factor related to kappaB binding protein)
- PAAF1 (proteasomal ATPase associated factor 1)
- PSMC1 (proteasome 26S subunit, ATPase 1)
- PSMC2 (proteasome 26S subunit, ATPase 2)
- PSMC3 (proteasome 26S subunit, ATPase 3)
- PSMC4 (proteasome 26S subunit, ATPase 4)
- PSMC5 (proteasome 26S subunit, ATPase 5)
- PSMC6 (proteasome 26S subunit, ATPase 6)
- PSMD1 (proteasome 26S subunit, non-ATPase 1)
- PSMD10 (proteasome 26S subunit, non-ATPase 10)
- PSMD11 (proteasome 26S subunit, non-ATPase 11)
- PSMD12 (proteasome 26S subunit, non-ATPase 12)
- PSMD13 (proteasome 26S subunit, non-ATPase 13)
- PSMD14 (proteasome 26S subunit, non-ATPase 14)
- PSMD2 (proteasome 26S subunit ubiquitin receptor, non-ATPase 2)
- PSMD3 (proteasome 26S subunit, non-ATPase 3)
- PSMD4 (proteasome 26S subunit ubiquitin receptor, non-ATPase 4)
- PSMD6 (proteasome 26S subunit, non-ATPase 6)
- PSMD7 (proteasome 26S subunit, non-ATPase 7)
- PSMD8 (proteasome 26S subunit, non-ATPase 8)
- RGPD5 (RANBP2 like and GRIP domain containing 5)
- RGPD8 (RANBP2 like and GRIP domain containing 8)
- RUVBL1 (RuvB like AAA ATPase 1)
- RUVBL2 (RuvB like AAA ATPase 2)
- SLC17A2 (solute carrier family 17 member 2)
- TFPT (TCF3 fusion partner)
- UBE3A (ubiquitin protein ligase E3A)
- YY1 (YY1 transcription factor)
